chondrocyte
Homo sapiens, Harmonizome dataset TISSUES Curated Tissue Protein Expression Evidence Scores

Cartilage cells. They make the structural components of cartilage. (BRENDA Tissue and Enzyme Source Ontology, BTO_0000249)

Set type: tissue
Association: protein-tissue associations by integrating evidence from manual literature curation
Measurement: association by literature curation

Genes (20):
CUL4B, CCN2, TTC19, AHCYL1, ITGA10, ALDH1L2, UBE2D2, ZNF511, UBE2D3, ZSCAN30, EPYC, ACAN, NOS2, HAPLN1, GREM1, PLD1, CUL9, CD109, USP38, CEP295
